# NEK1

Organism: Homo sapiens
Source: miEAA, NPInter mature

microRNAs (20):
- hsa-miR-196a-3p
- hsa-miR-612
- hsa-miR-6884-5p
- hsa-miR-548c-3p
- hsa-miR-876-5p
- hsa-miR-384
- hsa-miR-1285-3p
- hsa-miR-3157-5p
- hsa-miR-199b-3p
- hsa-miR-1283
- hsa-miR-146b-3p
- hsa-miR-4282
- hsa-miR-199a-3p
- hsa-miR-34a-3p
- hsa-miR-449b-3p
- hsa-miR-3128
- hsa-miR-661
- hsa-miR-485-3p
- hsa-miR-3167
- hsa-miR-136-3p
